# CD28 dependent PI3K Akt signaling

Organism: Rattus norvegicus
Source: Reactome, Enrichment Map gene sets
Note: members projected from human orthologs

Genes (27):
Akt1, Akt2, Akt3, Cd28, Cd80, Cd86, Fyn, Lck, Map3k14, Map3k8, Mapkap1, Mlst8, Mtor, Pdpk1, Pik3ca, Pik3cb, Pik3cd, Pik3cg, Pik3r1, Pik3r2, Pik3r3, Pik3r5, Pik3r6, Prr5, Rictor,
Them4, Trib3

Identifier: 10185009
